Organism: Mus musculus
Source: miEAA, NPInter mature

microRNAs (10):
- mmu-miR-105
- mmu-miR-124-3p
- mmu-miR-128-3p
- mmu-miR-148a-3p
- mmu-miR-148b-3p
- mmu-miR-152-3p
- mmu-miR-204-5p
- mmu-miR-211-5p
- mmu-miR-293-3p
- mmu-miR-767

microRNA set: Poldip3
